# monocyte proliferation

Organism: Danio rerio
Source: Gene Ontology annotations
Aspect: biological process
Evidence codes: IMP mutant phenotype

The expansion of a monocyte population by cell division.

Genes annotated directly (1):
- asxl1 (ASXL transcriptional regulator 1): acts upstream of or within, IMP PMID:33483612

Identifier: GO:0061516
Parent terms: is a leukocyte proliferation
